GO term: microfilament motor activity
Species: Saccharomyces cerevisiae S288C
Database: Gene Ontology annotations
Description: A motor activity that generates movement along a microfilament, driven by ATP hydrolysis.
Identifier: GO:0000146
Synonyms: actin filament motor activity; actin-activated ATPase activity; actin-dependent ATPase activity; actin-filament motor activity
Parent terms: is a cytoskeletal motor activity; is a polypeptide conformation or assembly isomerase activity; is a ATP-dependent activity
Aspect: molecular function
Evidence codes: IBA biological aspect of ancestor; IDA direct assay; IEA electronic annotation; NAS non-traceable author statement; TAS traceable author statement

Genes annotated directly (6):
- MYO1 (myosin 1): enables, IBA
- MYO2 (myosin 2): enables, IDA PMID:11381095; IBA; IEA
- MYO3 (myosin 3): enables, TAS PMID:9153752; IBA; IEA
- MYO4 (myosin 4): enables, IDA (has input ACT1) PMID:11381095; IBA; IEA
- MYO5 (myosin 5): enables, IDA PMID:16824951; IBA; IEA
- ZIP1 (Zip1p): enables, IBA

Complexes and other annotated entities (5):
- Myosin class I complex, MYO3 variant: enables, NAS PMID:16824951
- Myosin class I complex, MYO5 variant: enables, NAS PMID:16824951
- Myosin class II complex: enables, NAS PMID:15210731
- Myosin class V complex, MYO2 variant: enables, NAS PMID:11381095
- Myosin class V complex, MYO4 variant: enables, NAS PMID:11381095
